Relations of Homo sapiens TMEM120B in curated interaction databases, through Pathway Commons

TMEM120B interacts with ADGRE5 (IntAct/BioGRID) [PMID 28514442, 33961781]; AGPAT3 (IntAct/BioGRID) [PMID 27173435]; ALOX5AP (IntAct/BioGRID) [PMID 32296183]; ANKS6 (IntAct/BioGRID) [PMID 32296183]; APOA5 (IntAct/BioGRID) [PMID 32296183]; AQP6 (IntAct/BioGRID) [PMID 32296183]; AQP8 (IntAct/BioGRID) [PMID 32296183]; ARL15 (IntAct/BioGRID) [PMID 27173435]; ATP2A1 (BioGRID) [PMID 33961781]; ATP5PF (BioGRID) [PMID 33961781]; BNIP3L (IntAct/BioGRID) [PMID 32296183]; C19orf38 (BioGRID) [PMID 33961781]; C3AR1 (IntAct/BioGRID) [PMID 28514442, 33961781]; CACNG1 (BioGRID) [PMID 33961781]; CCNDBP1 (IntAct/BioGRID) [PMID 25416956]; CD74 (IntAct/BioGRID) [PMID 32296183]; CHRNA9 (IntAct/BioGRID) [PMID 26186194, 28514442]; CLEC2D (IntAct/BioGRID) [PMID 28514442, 33961781]; CMTM5 (BioGRID) [PMID 33961781]; COMT (IntAct/BioGRID) [PMID 32296183]; CPLX4 (IntAct/BioGRID) [PMID 32296183]; CREB3L1 (IntAct/BioGRID) [PMID 32296183]; CRELD1 (BioGRID) [PMID 33961781]; CTLA4 (BioGRID) [PMID 33961781]; CXCR4 (BioGRID) [PMID 33961781].
TMEM120B interacts with DPEP1 (IntAct/BioGRID) [PMID 28514442]; EBP (IntAct/BioGRID) [PMID 32296183]; EMC1 (BioGRID) [PMID 33961781]; ENTPD7 (BioGRID) [PMID 33961781]; ERGIC3 (IntAct/BioGRID) [PMID 32296183]; FCER1G (BioGRID) [PMID 32296183]; FFAR2 (IntAct/BioGRID) [PMID 32296183]; FKBP7 (IntAct/BioGRID) [PMID 32296183]; GAD2 (IntAct/BioGRID) [PMID 32296183]; GJB1 (IntAct/BioGRID) [PMID 32296183]; GORAB (IntAct/BioGRID) [PMID 32296183]; GPAT4 (BioGRID) [PMID 35271311]; GPR152 (IntAct/BioGRID) [PMID 32296183]; GPR17 (BioGRID) [PMID 33961781]; GPR21 (IntAct/BioGRID) [PMID 28514442, 33961781]; GPRC5D (IntAct/BioGRID) [PMID 32296183]; GPX8 (IntAct/BioGRID) [PMID 32296183]; HCST (BioGRID) [PMID 33961781]; HNRNPL (BioGRID) [PMID 28611215]; HSD17B11 (IntAct/BioGRID) [PMID 32296183]; IFNGR2 (IntAct/BioGRID) [PMID 32296183]; IL7R (IntAct/BioGRID) [PMID 32296183]; JAGN1 (IntAct/BioGRID) [PMID 32296183]; JPH1 (IntAct/BioGRID) [PMID 32296183]; JTB (BioGRID) [PMID 33961781].
TMEM120B interacts with KCNA2 (BioGRID) [PMID 33961781]; KCNJ6 (IntAct/BioGRID) [PMID 32296183]; LDLRAD1 (BioGRID) [PMID 33961781]; LMNA (BioGRID) [PMID 24623722]; LPAR1 (IntAct/BioGRID) [PMID 28514442, 33961781]; LRRC55 (BioGRID) [PMID 33961781]; LRRTM2 (IntAct/BioGRID) [PMID 32296183]; METTL9 (IntAct/BioGRID) [PMID 27173435]; MGST3 (IntAct/BioGRID) [PMID 32296183]; MMP14 (BioGRID) [PMID 33961781]; MRPS18B (IntAct/BioGRID) [PMID 32296183]; MUC1 (IntAct/BioGRID) [PMID 32296183]; NCAPH2 (IntAct/BioGRID) [PMID 32296183]; NCLN (IntAct/BioGRID) [PMID 27173435]; NOMO1 (IntAct/BioGRID) [PMID 27173435]; POMK (IntAct/BioGRID) [PMID 26186194, 28514442, 33961781]; REEP2 (IntAct/BioGRID) [PMID 32296183]; REEP4 (IntAct/BioGRID) [PMID 32296183]; RETREG3 (IntAct/BioGRID) [PMID 32296183]; RIGI (BioGRID) [PMID 32513696]; RNF19B (IntAct/BioGRID) [PMID 32296183]; RNF5 (IntAct/BioGRID) [PMID 32296183]; RTN1 (IntAct/BioGRID) [PMID 28514442, 33961781]; RUSF1 (BioGRID) [PMID 33961781]; SCN3B (IntAct/BioGRID) [PMID 32296183].
TMEM120B interacts with SERINC1 (IntAct/BioGRID) [PMID 27173435]; SH3GL3 (BioGRID) [PMID 32296183]; SLC10A1 (IntAct/BioGRID) [PMID 32296183]; SLC10A6 (IntAct/BioGRID) [PMID 32296183]; SLC17A8 (IntAct/BioGRID) [PMID 32296183]; SLC18A1 (IntAct/BioGRID) [PMID 32296183]; SLC1A3 (IntAct/BioGRID) [PMID 32296183]; SLC39A4 (IntAct/BioGRID) [PMID 26186194, 28514442, 33961781]; SLC7A1 (IntAct/BioGRID) [PMID 28514442, 33961781]; SLC7A14 (BioGRID) [PMID 33961781]; STOM (IntAct/BioGRID) [PMID 32296183]; STX2 (IntAct/BioGRID) [PMID 32296183]; TCTN2 (IntAct/BioGRID) [PMID 26638075]; TCTN3 (IntAct/BioGRID) [PMID 26638075]; TLCD4 (IntAct/BioGRID) [PMID 32296183]; TMEM120A (IntAct/BioGRID) [PMID 27173435, 33961781]; TMEM139 (IntAct/BioGRID) [PMID 32296183]; TMEM143 (IntAct/BioGRID) [PMID 32296183]; TMEM14B (IntAct/BioGRID) [PMID 32296183]; TMEM80 (IntAct/BioGRID) [PMID 32296183]; TMPRSS2 (IntAct/BioGRID) [PMID 32296183]; TMX2 (IntAct/BioGRID) [PMID 32296183]; TNFSF18 (BioGRID) [PMID 33961781]; TOP3B (BioGRID) [PMID 35748872]; TRIM25 (BioGRID) [PMID 29117863].
TMEM120B interacts with TRIM67 (BioGRID) [PMID 36215168]; TSPAN15 (BioGRID) [PMID 33961781]; TSPAN31 (BioGRID) [PMID 33961781]; TTYH1 (BioGRID) [PMID 33961781]; VAPA (BioGRID) [PMID 35271311]; YIPF3 (IntAct/BioGRID) [PMID 28514442, 33961781]; YTHDC1 (BioGRID) [PMID 34048709]; ZDHHC15 (IntAct/BioGRID) [PMID 32296183].